Organism: Macaca mulatta
Source: Gene Ontology annotations
Aspect: biological process
Evidence codes: IEA electronic annotation

Genes annotated directly (1):
- EDNRA (endothelin receptor type A): involved in, IEA

GO term: left ventricular cardiac muscle tissue morphogenesis
The process in which the anatomical structures of left cardiac ventricle muscle are generated and organized.
Identifier: GO:0003220
Synonyms: left ventricular myocardium morphogenesis
Parent terms: is a ventricular cardiac muscle tissue morphogenesis; part of cardiac left ventricle morphogenesis
